Disease: histidinemia
Species: Rattus norvegicus
Database: Alliance of Genome Resources disease annotations
Description: A histidine metabolism disease characterized by a deficiency of the enzyme histidase.
Identifier: DOID:0060168
Synonyms: deficiency in histidase; HAL deficiency; HIS DEFICIENCY; Histidase deficiency; histidine ammonia-lyase deficiency; histidinuria
Parent terms: is a histidine metabolism disease
Evidence codes: IEA electronic annotation

Associated genes (1):
- Hal (histidine ammonia lyase): implicated via orthology, IEA based on HAL (Hsa)
